amebiasis
Xenopus laevis, Alliance of Genome Resources disease annotations

A parasitic protozoa infectious disease that involves infection caused by the amoeba Entamoeba histolytica. Amebic invasion of the intestinal lining causes dysentery, colitis or diarrhea. The infection can also spread through the blood to the liver and, rarely, to the lungs, brain or other organs.

Identifier: DOID:9181
Synonyms: amebiases; amebic abscess; Ameboma; amebomas; amoebiases; amoebiasis
Parent terms: is a parasitic protozoa infectious disease
Evidence codes: IEA electronic annotation

Associated genes (2):
- tnf.L (tumor necrosis factor L homeolog): marker via orthology, IEA based on TNF (Hsa)
- tnf.S (tumor necrosis factor S homeolog): marker via orthology, IEA based on TNF (Hsa)
